maintenance of imaginal histoblast diploidy
Drosophila melanogaster, Gene Ontology annotations

The negative regulation of the differentiation of polytenized larval hypodermal cells from abdominal histoblasts. The abdominal histoblasts remain a small cluster of diploid cells among the polytenized larval hypodermal cells.

Identifier: GO:0007489
Parent terms: is a negative regulation of cell differentiation; part of histoblast morphogenesis
Aspect: biological process
Evidence codes: IMP mutant phenotype

Genes annotated directly (1):
- esg (escargot): involved in, IMP PMID:7958894; IMP PMID:8375329
